Structure: nerve of primitive bladder
Species: Mus musculus
Database: Alliance of Genome Resources curated wild-type expression
Identifier: EMAPA:35042
Parent terms: is a nerve of urinary system; part of primitive bladder
Aspect: anatomical structure

Genes expressed here (5):
- Elavl3 (ELAV like RNA binding protein 3): (TS21, immunohistochemistry)
- Nefh (neurofilament, heavy polypeptide): (TS21, immunohistochemistry)
- Th (tyrosine hydroxylase): (TS21, immunohistochemistry)
- Tubb3 (tubulin, beta 3 class III): (TS21, immunohistochemistry)
- Uchl1 (ubiquitin carboxy-terminal hydrolase L1): (TS21, immunohistochemistry)
